# proteasome-associated autoinflammatory syndrome 1

Organism: Danio rerio
Source: Alliance of Genome Resources disease annotations
Evidence codes: IEA electronic annotation

A proteasome-associated autoinflammatory syndrome that is characterized by early childhood onset of annular erythematous plaques on the face and extremities with subsequent development of partial lipodystrophy and laboratory evidence of immune dysregulation and that has material basis in homozygous or compound heterozygous mutation in the PSMB8 gene on chromosome 6p21. Digenic forms of PRAAS1 can be caused by heterozygous mutation in the PSMB8 gene and heterozygous mutation in either the PSMA3 gene on chromosome 14q23 or in the PSMB4 on chromosome 1q21.

Associated genes (4):
- psmb5 (proteasome 20S subunit beta 5): implicated via orthology, IEA based on PRE2 (Sce)
- psmb11a (proteasome 20S subunit beta 11a): implicated via orthology, IEA based on PRE2 (Sce)
- psmb8a (proteasome 20S subunit beta 8A): implicated via orthology, IEA based on PRE2 (Sce), PSMB8 (Hsa)
- psmb11b (proteasome 20S subunit beta 11b): implicated via orthology, IEA based on PRE2 (Sce)

Identifier: DOID:0050553
Synonyms: ALDD; autoinflammation, lipodystrophy, and dermatosis syndrome; CANDLE; chronic atypical neutrophilic dermatosis with lipodystrophy and elevated temperature syndrome; JMP syndrome; joint contractures, muscular atrophy, microcytic anemia, and panniculitis-induced lipodystrophy
Parent terms: is a autosomal recessive disease; is a proteasome-associated autoinflammatory syndrome; is a digenic disease
